Islet cell, Pancreas, Pancreatic Ductal Adenocarcinoma
Mus musculus, CellMarker 2.0

Papers: Cell of Origin Influences Pancreatic Cancer Subtype. Cancer discovery 2021 (PMID 34009137)
Tissue: Pancreas
Condition: Pancreatic Ductal Adenocarcinoma

Marker genes (1):
- INS: experiment (PMID 34009137)
